Gene set: mmu-miR-1946b
Species: Mus musculus
Database: Enrichr library miRTarBase 2017
Set type: experimentally supported targets of a microRNA
Resource: http://mirtarbase.mbc.nctu.edu.tw/

Genes (17):
- Sema4b (sema domain, immunoglobulin domain (Ig), transmembrane domain (TM) and short cytoplasmic domain, (semaphorin) 4B)
- Nif3l1 (Ngg1 interacting factor 3-like 1 (S. pombe))
- Ift56 (intraflagellar transport 56)
- Bloc1s3 (biogenesis of lysosomal organelles complex-1, subunit 3)
- C8ORF44-SGK3
- Zfp830 (zinc finger protein 830)
- TNFRSF10A
- Wipf2 (WAS/WASL interacting protein family, member 2)
- Trim36 (tripartite motif-containing 36)
- Rab11b (RAB11B, member RAS oncogene family)
- B4galnt2 (beta-1,4-N-acetyl-galactosaminyl transferase 2)
- Mapre1 (microtubule-associated protein, RP/EB family, member 1)
- SLC35E2B
- Il17ra (interleukin 17 receptor A)
- Smco1 (single-pass membrane protein with coiled-coil domains 1)
- Cnnm3 (cyclin M3)
- Dnase2a (deoxyribonuclease II alpha)
